Organism: Homo sapiens
Source: Enrichr library Rummagene signatures
Set type: gene sets mined from supplementary tables of open-access papers
Resource: https://rummagene.com/

Labelled down (14):
- TELO2 (telomere maintenance 2)
- RUVBL2 (RuvB like AAA ATPase 2)
- AFG3L2 (AFG3 like matrix AAA peptidase subunit 2)
- PSMD1 (proteasome 26S subunit, non-ATPase 1)
- AK2 (adenylate kinase 2)
- RPS16 (ribosomal protein S16)
- CEBPZ (CCAAT enhancer binding protein zeta)
- SEPTIN11 (septin 11)
- UBLCP1 (ubiquitin like domain containing CTD phosphatase 1)
- USP24 (ubiquitin specific peptidase 24)
- TRAP1 (TNF receptor associated protein 1)
- PIK3R4 (phosphoinositide-3-kinase regulatory subunit 4)
- DDX6 (DEAD-box helicase 6)
- RAP2B (RAP2B, member of RAS oncogene family)

Set: PMC9814437-12953 2022 201 MOESM7 ESM.xlsx-Down Domain2Protein-Gene Name
Study: PMC9814437
